# Blastema

Organism: Homo sapiens
Source: Enrichr library Jensen TISSUES
Set type: genes or proteins expressed in a tissue or cell type
Resource: http://tissues.jensenlab.org/

Genes (17):
CITED1 CTNNB1 EVI5 FGF8 IGF2 MSX1 NCAM1 PAX2 PAX7 PHYHD1 PRRX1 SHH SIX1 SIX2 TNC WT1 WT1-AS
